Organism: Homo sapiens
Source: Harmonizome dataset Pathway Commons Protein-Protein Interactions
Set type: interacting protein
Association: protein-protein associations from low-throughput or high-throughput protein-protein interaction data
Measurement: association by data aggregation

Genes (1):
- APP (amyloid beta precursor protein)

Gene list: ACBD4
acyl-CoA binding domain containing 4. This gene encodes a member of the acyl-coenzyme A binding domain containing protein family. All family members contain the conserved acyl-Coenzyme A binding domain, which binds acyl-CoA thiol esters. They are thought to play roles in acyl-CoA dependent lipid metabolism. Multiple transcript variants encoding different isoforms have been found for this gene. [provided by RefSeq, Oct 2008] (NCBI Entrez Gene Database, 79777)
Link: http://www.ncbi.nlm.nih.gov/gene/79777
